Disease: herpes simplex
Species: Rattus norvegicus
Database: Alliance of Genome Resources disease annotations
Description: A viral infectious disease that results in formation of lesions, located in mouth, located in face, located in genitalia, or located in hands, has material basis in Human herpesvirus 1 (Simplexvirus humanalpha1) or 2 (Simplexvirus humanalpha2), which are transmitted by direct contact with an active lesion or body fluid of an infected person.
Identifier: DOID:8566
Synonyms: Herpesvirus hominis disease
Parent terms: is a Viral Skin Diseases; is a Herpesviridae Infections
Child terms with annotated genes: herpes simplex virus keratitis (3); genital herpes (2); Herpes Simplex Encephalitis (1); eczema herpeticum (2)
Evidence codes: IDA direct assay; IEA electronic annotation; IEP expression pattern

Associated genes (13):
- Tlr2 (toll-like receptor 2): marker, IEP PMID:20806060
- Tlr4 (toll-like receptor 4): marker, IEP PMID:20806060
- Vwf (von Willebrand factor): implicated via orthology, IEA based on VWF (Hsa)
- Rpl30l2 (ribosomal protein L30-like 2): implicated via orthology, IEA based on RPL30 (Hsa)
- Calcr (calcitonin receptor): implicated, IDA PMID:22761571
- Mbl2 (mannose binding lectin 2): marker via orthology, IEA based on MBL2 (Hsa) | implicated via orthology, IEA based on MBL2 (Hsa)
- Il33 (interleukin 33): marker via orthology, IEA based on IL33 (Hsa)
- Irf5 (interferon regulatory factor 5): implicated via orthology, IEA based on IRF5 (Hsa)
- Rpl30 (ribosomal protein L30): implicated via orthology, IEA based on RPL30 (Hsa)
- Rpl30l1 (ribosomal protein L30-like 1): implicated via orthology, IEA based on RPL30 (Hsa)
- Apoe (apolipoprotein E): implicated via orthology, IEA based on APOE (Hsa)
- Calca (calcitonin-related polypeptide alpha): implicated, IDA PMID:22761571
- Tlr9 (toll-like receptor 9): marker, IEP PMID:20806060

Further genes annotated to more specific terms (6):
Ido1, Ifng, Il1rn, Il3, Stat4, Traf3
